Organism: Homo sapiens
Source: ChEA3 tissue library, all tissues
Content: genes co-expressed with the factor in samples of this tissue

Co-expressed genes (300):
HELLS, MCM6, SAA3P, GINS4, USP44, ZNF221, TET1, NANOG, ZNF850, ZFP42, ZNF121, L1TD1, KNOP1, ZNF714, URB2, GJC1, MLLT10, TERF1, PPAT, SINHCAF, VRTN, ADNP2, ZNF281, ABHD17B, BEND4,
MSH2, AP4S1, TRIM71, EZH2, G3BP1, ZNF431, POLR3G, GLB1L3, TMEM97, ZNF519, ZNF788P, ZNF101, HMGB3, ZNF93, IPO9, TIMELESS, ZNF207, RASL11B, RP11-113K21.1, ZNF486, MMS22L, POU2F1, JADE1, ZWINT, XRCC5,
ZNF814, ZNF587, ZNF8, NASP, SAP130, FBXO5, CENPU, RP11-101E5.7, CTDSPL2, ZNF605, PAICS, TICRR, XRCC2, LIN28A, SLC16A1, N4BP2, JARID2, SRSF10, TEX10, LDHB, TRA2B, ZNF724, PMAIP1, PHC1, ARID3B,
DDIAS, DPPA4, PSIP1, ZGRF1, GINS1, G2E3, HMGB3P4, MDN1, RFC3, ATXN3, ZIC5, KLF12, U2SURP, RAB3IP, CHEK2, PLK4, RBM25, C13orf42, ZNF195, ZNF776, MRPL42, RIF1, SLC7A3, MTF2, ZNF124,
GPR63, ABHD12B, DNMT3B, NLGN4X, RAN, BLM, AFG2A, ATP6V0A2, QSER1, RANBP17, TPM3P4, ZNF738, ZNF445, ZNF826P, NR6A1, HMGB1, RIOK2, SEPHS1, ANKRD18CP, AASS, CHEK1, PHKA1P1, ATAD5, CECR2, NUP160,
STRBP, FIRRM, ZIK1, EIF4E, SEMA6A, SMC3, NUFIP2, MORF4L1P1, RAD18, PRR14L, ZNF701, ZNF426, PHIP, DNTTIP2, ZNF507, FUBP1, KIF20B, CBX5, POLR2J3, VRK1, ZNF626, LRRN1, RBM15, ZNF567, ZNF681,
HELB, ZWILCH, SRSF7, RBM28, UGP2, CXADR, ZNF134, TUT4, TSSC2, LARP1P1, LA16C-431H6.6, MED28, ZNF525, CA14, HSP90AB1, TMEM131L, RP11-10O17.1, ZNF141, ILF2, CRIPTO, RFWD3, RBMX, RP3-336K20__B.2, CD24, SHPRH,
MCM8, PRDM14, HHLA1, RP11-307A17.2, ZNF100, NPM1, KLHL7, VASH2, CNMD, MAPKAPK5, ZBTB8B, CNOT10, CRIPTO3, PPM1D, GCNT2, TCF7L1, ZNF891, IREB2, KIF22, RP11-240B13.2, APELA, PNPT1, FZD7, JMJD1C, HNRNPDL,
STRC, PRPF40A, ABITRAM, SUV39H2, ZNF160, HNRNPA1, COA1, CCDC138, ZBTB48, ZNF876P, DNMT3A, ZNF107, HAUS3, DCP2, ZNF713, CEP95, YTHDF2, USP49, TIGD1, NAA16, WDR43, CHD1, ZBTB8A, ZNF320, TGIF2,
SALL2, RP11-632C17__A.1, GULP1, ZNF154, FANCB, NLN, ZNF587B, ERVMER34-1, ZNF544, GSTCD, ISCA2, MDM4, HAT1, LIN28B, EXOSC8, MTA3, SON, PARPBP, KCTD9P1, FLVCR1, DDX20, CDKL5, CACYBP, NOP58, COIL,
DIS3, BCLAF1, DHX15, RPP14, POMK, BRCA2, FIGNL1, GTF2H2, RP11-252A24.2, SHISA9, VMA21, KIAA1143, SLC35E3, SMARCC1, IGF2BP3, ZNF730, AKIRIN1, ZNF708, KNTC1, SRSF3, AZIN1, SALL4, ADSL, RBBP6, ZNF92,
DCAF13, NOCT, NUDT15, NLE1, ERCC6L2, CTD-2311M21.2, SKA3, TCF23, DHX36, SPRYD4, MPV17L, CDC7, METTL8, RNF138, ALG11, SCAF4, LARS1, NCAPG, FANCD2, DNAJA2, EPHA1, NUP50, INO80C, TNRC6A, ENAH

Transcription factor: ZNF551 (zinc finger protein 551)
